Regulator: ESPL1 (extra spindle pole bodies like 1, separase)
Species: Homo sapiens
Database: RegNetwork

Targets (9):
- PTTG1 (PTTG1 regulator of sister chromatid separation, securin)
- PTTG2 (pituitary tumor-transforming 2)
- RAD21 (RAD21 cohesin complex component)
- REC8 (REC8 meiotic cohesin complex component)
- SMC1A (structural maintenance of chromosomes 1A)
- SMC1B (structural maintenance of chromosomes 1B)
- SMC3 (structural maintenance of chromosomes 3)
- STAG1 (STAG1 cohesin complex component)
- STAG2 (STAG2 cohesin complex component)
